# LINC01320

Organism: Homo sapiens
Source: Enrichr library lncHUB lncRNA Co-Expression
Set type: genes whose expression correlates most with the named gene across public RNA-seq samples
Resource: https://amp.pharm.mssm.edu/lnchub/

Genes (100):
CLEC18A, CYREN, BIVM, HPCAL1, TMEM140, NOL3, UGT2A3, CLEC18B, CLCN5, PREPL, COL23A1, LRP2, ALPK2, SLC16A12, TCN2, SLC37A4, ACAD11, SLC16A4, GALNT14, CDH6, PFKP, EPB41L4A, ENPEP, FZD4, ANGPTL4,
ITM2B, AGBL3, CCDC198, CLTRN, FBXO16, SLC22A11, FLT1, ANKRD33B, ARHGEF28, PDZK1, ASPA, SLC3A1, TRABD2B, ZNF395, POU3F3, SLC6A13, ESM1, ANXA4, TNIP1, CDK18, SLC22A2, TLR3, RHOBTB1, BICC1, PLIN2,
PTH2R, MYOCOS, NNMT, SLC28A1, SLCO4C1, GLB1L, HAVCR1, GAL3ST1, TAL2, KRABD3, NPHP3-ACAD11, SLC22A5, DAB2, NRP1, SLC47A1, SNX29, TMEM37, RBP5, FAM149A, FBXO17, MYO9A, TM4SF18, KANSL1L, ENPP3, ZNF320,
SH3BP2, RCBTB2, SLC6A3, PKD2, CUBN, SEMA5B, FBXL5, ACSM2A, ZNF611, BLOC1S5, SLC15A4, PKHD1, POFUT4, EGLN3, CNDP2, CRYZ, SLC17A3, CLEC18C, INSR, VCAM1, PRKAA2, SEC14L6, PLEKHA1, COXFA4L2, HNF1B
